Organism: Candida parapsilosis CDC317
Source: Gene Ontology annotations
Aspect: biological process
Evidence codes: IEA electronic annotation

Genes annotated directly (2):
- CPAR2_301550 (flavin adenine dinucleotide transporter): acts upstream of or within, IEA
- CPAR2_406070 (NAD+ transporter): acts upstream of or within, IEA

Further genes annotated to more specific terms (1):
AAC1

GO term: nucleotide transport
The directed movement of a nucleotide, any compound consisting of a nucleoside that is esterified with (ortho)phosphate, into, out of or within a cell.
Identifier: GO:0006862
Parent terms: is a organophosphate ester transport; is a nucleobase-containing compound transport
Child terms with annotated genes: purine nucleotide transport (1); nucleotide transmembrane transport (1)
